Structure: light-sensitive neuron
Species: Drosophila melanogaster
Database: Alliance of Genome Resources curated wild-type expression
Description: Sensory neuron that reacts to the presence of light.
Identifier: FBbt:00004211
Synonyms: light sensory neuron
Parent terms: is a sensory neuron; is a visual system neuron
Child terms with annotated genes: LN Pdf neuron (37); rhabdomeric photoreceptor cell (171); photoreceptor cell of Bolwig organ (13)

Genes expressed here (164):
- PIG-M: (wandering third instar larval stage, in situ reporter)
- dco: (adult stage, RNA in situ) PMID:9674431
- Appl: (larval stage, immunohistochemistry) PMID:8764652
- Kr-h1: (pupal stage P5, immunohistochemistry) PMID:22547825; (pupal stage P5(ii), immunohistochemistry) PMID:22547825; 14 more
- inaD: (adult stage, immunohistochemistry) PMID:7826638; (adult stage, immunohistochemistry) PMID:26952983
- Rh4 (Rhodopsin 4): (adult stage, immunohistochemistry) PMID:26952983
- Tsp42Ej: (adult stage, immuno EM) PMID:14963491; (adult stage, in situ reporter) PMID:14963491
- lncRNA:roX2: (adult stage, RNA in situ) PMID:9038337
- Kr: (third instar larval stage, immunohistochemistry) PMID:26769100
- TwdlE: (adult stage, transcript expression) PMID:26598556
- mahe: (third instar larval stage, immunohistochemistry) PMID:26400611
- Syx1A: (adult stage, immunohistochemistry) PMID:11116220
- nrm: (third instar larval stage, in situ reporter) PMID:8398154
- Grasp65: (wandering third instar larval stage, in situ reporter)
- wgn (wengen): (third instar larval stage, immunohistochemistry) PMID:23544124
- CG6656: (adult stage, transcript expression) PMID:26598556
- corn: (wandering third instar larval stage, in situ reporter)
- otk2: (third instar larval stage, immunohistochemistry) PMID:25010066
- emc: (third instar larval stage, in situ reporter) PMID:19118542
- for: (wandering third instar larval stage, in situ reporter)
- sprt: (wandering third instar larval stage, in situ reporter)
- spir: (wandering third instar larval stage, in situ reporter)
- CG30054: (adult stage, transcript expression) PMID:26598556
- RasGAP1 (Ras GTPase activating protein 1): (third instar larval stage, RNA in situ) PMID:1547500
- robo2: (wandering third instar larval stage, immunohistochemistry) PMID:15525663
- trpl: (adult stage, immunohistochemistry) PMID:26952983; (adult stage, RNA in situ) PMID:1314616
- puc: (third instar larval stage, in situ reporter) PMID:12324941
- Mppe: (adult stage, immunohistochemistry) PMID:21804530
- Delta: (third instar larval stage, in situ reporter) PMID:10985385; (larval stage, immunohistochemistry) PMID:8330521
- Oatp30B: (wandering third instar larval stage, in situ reporter)
- Ekar: (adult stage, transcript expression) PMID:26598556
- t: (adult stage, immunohistochemistry) PMID:17154266
- ebd1: (third instar larval stage, immunohistochemistry) PMID:21399610
- CG30015: (wandering third instar larval stage, in situ reporter)
- Cpr72Ec (Cuticular protein 72Ec): (pharate adult stage P8, RNA in situ) PMID:28477155
- Tm1: (wandering third instar larval stage, in situ reporter); (pupal stage, in situ reporter) PMID:14636555
- hth: (third instar larval stage, in situ reporter) PMID:9450936; (third instar larval stage, RNA in situ) PMID:9450936; 1 more
- Galphaq (G protein alpha subunit q): (adult stage, immunohistochemistry) PMID:10608815; (adult stage, immunohistochemistry) PMID:26952983
- Ank2: (P-stage, immunohistochemistry) PMID:12056839
- nerfin-1: (third instar larval stage, RNA in situ) PMID:11025227
- prom: (adult stage, transcript expression) PMID:26598556
- ara: (pupal stage P6, in situ reporter) PMID:18433293
- lncRNA:Hsromega: (wandering third instar larval stage, in situ reporter)
- lncRNA:roX1: (adult stage, RNA in situ) PMID:9038337
- drk: (third instar larval stage, protein expression) PMID:8462098
- lola: (third instar larval stage, immunohistochemistry) PMID:26769100
- Culd: (adult stage, in situ reporter) PMID:26598556; (adult stage, transcript expression) PMID:26598556
- rin (rasputin): (third instar larval stage, western) PMID:10725247
- stj: (adult stage, in situ reporter) PMID:18391075
- CG17739: (adult stage, transcript expression) PMID:26598556
- bnl: (wandering third instar larval stage, in situ reporter)
- CG32523: (adult stage, transcript expression) PMID:26598556
- Arr2: (adult stage, immunohistochemistry) PMID:15233920
- VhaSFD: (adult stage, immunohistochemistry) PMID:15607501
- nmo: (third instar larval stage, in situ reporter) PMID:8033204
- BomBc1: (adult stage, transcript expression) PMID:26598556
- CG33298: (wandering third instar larval stage, in situ reporter)
- onecut: (P-stage, immunohistochemistry) PMID:11025207; (adult stage, immunohistochemistry) PMID:11025207; 1 more
- stan: (third instar larval stage, immunohistochemistry) PMID:12747830
- Abl: (pupal stage, immunohistochemistry) PMID:21674685; (third instar larval stage, immunohistochemistry) PMID:21674685
- CG17159: (adult stage, transcript expression) PMID:26598556
- tim: (adult stage, RNA in situ) PMID:9674431; (adult stage, RNA in situ) PMID:10612401; 2 more
- Ae2: (wandering third instar larval stage, in situ reporter)
- elav: (prepupal stage P1, immunohistochemistry) PMID:15302602; (prepupal stage P2, immunohistochemistry) PMID:15302602; 14 more
- HPS4: (wandering third instar larval stage, in situ reporter)
- cno: (P-stage, immunohistochemistry) PMID:10639730; (P-stage, immuno EM) PMID:10639730
- vri: (adult stage, RNA in situ) PMID:10612401
- arm: (P-stage, immunohistochemistry) PMID:10639730
- ena: (larval stage, immunohistochemistry) PMID:11756472
- cindr: (pupal stage P7, immunohistochemistry) PMID:18362180; (pupal stage P6, immunohistochemistry) PMID:18362180
- ssh: (wandering third instar larval stage, in situ reporter)
- Khc: (third instar larval stage, in situ reporter) PMID:10556085
- alpha-Est10: (wandering third instar larval stage, in situ reporter)
- Csp: (adult stage, immunohistochemistry) PMID:8310297; (adult stage, immunohistochemistry) PMID:11116220
- Rh5: (adult stage, immunohistochemistry) PMID:26952983
- SF2: (wandering third instar larval stage, in situ reporter)
- lovit: (adult stage, transcript expression) PMID:26598556
- Cad86C: (larval stage, RNA in situ) PMID:18539010
- Dys: (wandering third instar larval stage, immunohistochemistry) PMID:17215867
- Pph13: (adult stage, immunohistochemistry) PMID:12900454; (pharate adult stage P15, immunohistochemistry) PMID:12900454; 18 more
- lin-52: (third instar larval stage, RNA in situ) PMID:22178095
- gogo (golden goal): (third instar larval stage, RNA in situ) PMID:18341990
- ninaE: (adult stage, immunohistochemistry) PMID:26952983; (adult stage, in situ reporter) PMID:23077055; 2 more
- Msp300: (pupal stage, immunohistochemistry) PMID:18820482
- SmydA-8: (adult stage, transcript expression) PMID:26598556
- vig: (wandering third instar larval stage, in situ reporter)
- Itpr: (adult stage, protein expression) PMID:1338312; (adult stage, immunohistochemistry) PMID:7556937; 1 more
- Rh6: (adult stage, immunohistochemistry) PMID:26952983
- Atpalpha: (adult stage, immunohistochemistry) PMID:2540956
- Dg: (third instar larval stage, immunohistochemistry) PMID:20463973; (wandering third instar larval stage, immunohistochemistry) PMID:17215867; 1 more
- pros: (third instar larval stage, in situ reporter) PMID:8798144
- GstS1: (wandering third instar larval stage, in situ reporter)
- CadN: (third instar larval stage, immunohistochemistry) PMID:9247265
- oc: (prepupal stage P1, in situ reporter) PMID:20732315; (prepupal stage P4(i), immunohistochemistry) PMID:22547825; 48 more
- sbb: (third instar larval stage, immunohistochemistry) PMID:10811916
- chn: (adult stage, immunohistochemistry) PMID:21762412
- trp: (adult stage, immunohistochemistry) PMID:26952983; (adult stage, immunohistochemistry) PMID:2482778; 1 more
- Arr1: (adult stage, immunohistochemistry) PMID:26952983; (adult stage, RNA in situ) PMID:1689056
- vnd: (adult stage, immunohistochemistry) PMID:21422076
- sd: (adult stage, in situ reporter) PMID:1547938; (adult stage, transcript expression) PMID:1547938
- svp: (third instar larval stage, in situ reporter) PMID:8798144
- Akh: (adult stage, transcript expression) PMID:26598556
- Mef2: (adult stage, immunohistochemistry) PMID:20427646
- pnut: (third instar larval stage, immunohistochemistry) PMID:8181057
- Dmtn: (adult stage, in situ reporter) PMID:23409049
- kis: (wandering third instar larval stage, in situ reporter)
- pnt: (wandering third instar larval stage, in situ reporter)
- klu: (pupal stage, RNA in situ) PMID:15172685
- Abi: (third instar larval stage, immunohistochemistry) PMID:19675132
- chp: (prepupal stage P4, immunohistochemistry); (prepupal stage P4(i), immunohistochemistry); 36 more
- Ggamma30A: (adult stage, immunohistochemistry) PMID:10608815
- wech: (third instar larval stage, RNA in situ) PMID:18069688
- CG13077: (adult stage, transcript expression) PMID:26598556
- gl: (third instar larval stage, immunohistochemistry) PMID:8187644; (pupal stage, immunohistochemistry) PMID:8187644
- Mocs1: (wandering third instar larval stage, in situ reporter)
- CG5773: (adult stage, transcript expression) PMID:26598556
- CarT: (adult stage, in situ reporter) PMID:26653853; (adult stage, transcript expression) PMID:26598556
- Gbeta76C: (adult stage, immunohistochemistry) PMID:10608815
- CG30050 (uncharacterized protein): (adult stage, transcript expression) PMID:26598556
- gek: (pupal stage P5, immunohistochemistry) PMID:22007130; (pupal stage P6, immunohistochemistry) PMID:22007130; 1 more
- Jra (Jun-related antigen): (third instar larval stage, protein expression)
- Vha55: (adult stage, immunohistochemistry) PMID:15607501
- H15: (third instar larval stage L2, immunohistochemistry) PMID:23962751; (prepupal stage P1, immunohistochemistry) PMID:23962751; 3 more
- Slob: (adult stage, RNA in situ) PMID:16339006; (adult stage, RNA in situ) PMID:15005796; 1 more
- Map60: (wandering third instar larval stage, in situ reporter)
- drl: (third instar larval stage, immunohistochemistry) PMID:17652353
- Cam (Calmodulin): (adult stage, RNA in situ) PMID:1280154
- wde: (wandering third instar larval stage, in situ reporter)
- Amph: (pharate adult stage P8, immunohistochemistry) PMID:11748137; (pupal stage P6, immunohistochemistry) PMID:11748137
- CG10939: (wandering third instar larval stage, in situ reporter)
- Obp57e: (adult stage, transcript expression) PMID:26598556
- robo3: (wandering third instar larval stage, immunohistochemistry) PMID:15525663
- Cnx99A: (adult stage, immunohistochemistry) PMID:16423697
- l(3)10532: (third instar larval stage, in situ reporter) PMID:8798144
- Hdc: (adult stage, RNA in situ) PMID:8096176
- mbl: (third instar larval stage, in situ reporter) PMID:30746474
- rb: (pharate adult stage P13, northern) PMID:10790396
- CG14075 (uncharacterized protein): (adult stage, transcript expression) PMID:26598556
- Ubc6: (wandering third instar larval stage, in situ reporter)
- Lsp1beta: (adult stage, transcript expression) PMID:26598556
- bin3: (wandering third instar larval stage, in situ reporter)
- HisCl1: (adult stage, RNA in situ) PMID:30651542; (adult stage, in situ reporter) PMID:30651542
- Mrp4: (wandering third instar larval stage, in situ reporter)
- per (period): (adult stage, in situ reporter) PMID:11106063; (adult stage, in situ reporter); 2 more
- w: (adult stage, immunohistochemistry) PMID:18931318
- ttk: (pharate adult stage P11, immunohistochemistry) PMID:10224262; (pharate adult stage P8, immunohistochemistry) PMID:10224262; 11 more
- mir-210: (adult stage, in situ reporter) PMID:30011269; (adult stage, in situ reporter) PMID:30670478
- faf: (third instar larval stage, in situ reporter) PMID:1295747
- Vps26 (Vacuolar protein sorting 26): (adult stage, immunohistochemistry) PMID:24781186
- mid: (prepupal stage P2, immunohistochemistry) PMID:23962751; (third instar larval stage L1, immunohistochemistry) PMID:23962751; 3 more
- Galphai (G protein alpha subunit i): (adult stage, immunohistochemistry) PMID:2108229
- futsch: (late third instar larval stage, immunohistochemistry) PMID:10839355
- Nckx30C: (adult stage, RNA in situ) PMID:10545508
- mri: (pupal stage, RNA in situ) PMID:17486548
- Rh7: (adult stage, immunohistochemistry) PMID:28489826
- norpA: (adult stage, northern) PMID:2457447; (adult stage, immunohistochemistry) PMID:26952983
- Nrt: (third instar larval stage, immunohistochemistry) PMID:2120047; (third instar larval stage, immunohistochemistry) PMID:2100266; 1 more
- CG42404 (uncharacterized protein): (wandering third instar larval stage, in situ reporter)
- bdg: (wandering third instar larval stage, in situ reporter)
- nSyb: (adult stage, RNA in situ) PMID:8229205; (adult stage, immunohistochemistry) PMID:11116220
- hbs: (pupal stage P6, in situ reporter) PMID:15935781; (third instar larval stage, immunohistochemistry) PMID:22814602
- inaC: (adult stage, northern) PMID:2720775
- salm: (late third instar larval stage, immunohistochemistry) PMID:11493541; (third instar larval stage, in situ reporter) PMID:8798144; 1 more
- CG8539: (adult stage, transcript expression) PMID:26598556

Further genes annotated to more specific terms (154):
Pect par-6 ninaC Mcm2 Rab4 dpr1 fra nonA ewg inaE NPF shg Crys B-H2 Rab3 Synj Srrm1 bif Wnt4 CG13248 Dlip3 l(2)Mai179 dsx Kap-alpha3 Act5C
CG14160 dve mael brp Nlg4 cdi Xport-A Rab39 ktub rho melt Tdc2 crp Myo61F cry Pura CG7985 Syn Hr51 tgo RabX5 Trl klg Rab11 Phm
S sina da spg Rich Clk Actbeta slgA crb CG7785 waw sens RabX4 Rab30 Eps-15 Atx2 dpr11 verm Shaw Fas2 RabX6 Sema1a Rab27 Cds Rala
uzip cwo Bx CG1275 TfAP-2 ro ChAT Rab8 sdk FMRFa jeb ss B-H1 aos wts fz3 Rab19 sktl RabX1 rtp Rh3 sdt run Rab9 dac
lz mspo Rab10 bi so Rab14 Cpn crc Patj Moe ato bbg dimm Ten-m Fmr1 Spred boss dlg1 lama trn sNPF CCHa1-R Bsg Rab18 Smr
sca Bdbt Rab7 caps Pdfr Nrx-1 E(spl)mdelta-HLH Rab23 seq PlexA psq Rab2 Rab6 Fatp1 fwe Wdr82 Rab5 Rh2 ifc Bgb Rdl spin veli aPKC Pdf
Rab35 Su(H) sev Rab1
